# 18435859-ShorterGeneList

Organism: Homo sapiens
Source: Enrichr library GeneSigDB
Set type: gene signatures transcribed from tables of published papers
Resource: https://pubmed.ncbi.nlm.nih.gov/22110038/

Genes (414):
EPB4.1L2, ANGPT2, MMP11, ADAM33, CDH13, ITGA3, FZD3, TNFAIP2, ACKR3, ABCB1B, DKK3, WI1-2389C6.2, COL14A1, CD63, FAS, TNC, NAIP5, CCL7, TAGLN2, RP23-244C21.1, PTGER1, TIMP1, CCND2, CCL8, CTNNAL1,
THBD, CNN1, ANG3, VCAN, NCAM1, CLIC4, FN1, THBS3, IGSF5, COL1A2, ADM, TMEFF1, PCDHGA11, NOD1, PCDHB7, SECTM1B, CYP4V3, HSD11B1, CDHR1, PTGFR, S1PR3, LPAR1, C1QL3, TSC22D1, GADD45G,
FGF2, SERPINA3C, HSPB7, IGFBP3, CASP1, GAS1, ADAM19, SFRP4, ACTC1, SERPING1, IL4R, KRT19, SACS, VIM, CLEC2D, LAMC1, TMEFF2, CYP7B1, ACTA2, MICAL1, ID3, SERPINB2, ADAMTS2, HAS2, THY1,
ANGPT4, WNT5A, P4HA1, ACTN1, CAPN2, CDH10, ITGA9, ADAM5, COL5A1, NETO1, SPNB2, TFPI, SERPINA3M, TNNI1, SFRP2, C4B, CSF1, C3, VCL, ADAM12, WNT6, ADAMTS8, EMILIN2, C2, SVEP1,
MT4, CHIT1, TACSTD2, CSN1S1, CLIC6, KLK6, SNORD24, PCDHB3, JAM2, SNAI3, PCDHB16, ITGA5, SERPINE1, CHL1, HSPB2, SPARC, HSPA12B, THBS2, CCBE1, FBN1, WNT10A, AC168276.1, CD80, CTSK, MAPT,
PCDHB14, CAR8, TGFB1I1, FGF7, CXCL12, CYP4B1, ANGPT1, MMP16, FZD2, ADAMTS5, MT2A, MMP3, TGFA, MMP1A, CTNND2, CD47, FSCN1, CEACAM20, ADAMTS9, BMP8B, EMP1, CDH2, PI15, PCOLCE, SNAI1,
AC134437.1, MTMR6, CHST10, SERPINH1, LGALS1, VCAM1, MTAP1B, DES, TUBA1A, CDH6, CLIC5, IL27RA, MYH10, PCDHB13, CXCL10, COL5A2, MYO9A, CRTAP, MATN3, MMP2, P4HA3, SNED1, XIST, LAMA2, CTSB,
CHST11, CHST2, ID4, FSTL1, PCDHB19P, ATG4A, FGL2, STFA3, MCPT4, PCDH12, PRSS23, EMP3, ABCB10, TNFRSF19, TNNI3, IL16, SNAI2, KRT15, GJB1, MBNL2, ITGA4, IGF2BP3, TUBB6, LGALS3, CCL2,
IL2RB, CLCNKA, SERPINI1, ADAMTS1, MMP23, GSN, PDGFRL, CD248, COL5A3, FGG, FGF10, TFPI2, TNFAIP6, MXRA8, ACTA1, PPP2R2B, FLRT3, MYH9, ITGB4, EFEMP2, MASP1, TPM2, HSD17B1, BMPER, MFAP2,
FZD1, CALML4, TNFRSF26, COL2A1, HGF, PCDHB5, IL6ST, LOX, EGFR, ABCB4, TRO, LMNB1, SMOC2, FABP4, COL16A1, MAP6, CIITA, EPB4.1L3, FST, MTAP4, TNFRSF11B, PTGIR, TGFBI, CCL17, ITGA7,
HAND2, MID1, MFRP, SIGLECG, MGP, PCDHB17P, AC159210.2, CNTFR, COL4A2, IL1RN, EFNB1, HTRA1, SGCD, CAR12, EREG, CD163, GM4788, PTGS2, GHR, LOXL4, EFEMP1, COL3A1, CYP1B1, PLAT, NRP2,
AC087902.1, C1QTNF6, SERPINB1A, CASP12, ITGBL1, ASAP1, DPT, PCDHB18P, CXCL9, PTGES, SPOCK2, CELA1, COL6A2, F2R, IRAK3, S1PR1, ITGB6, IGFBP6, MAST1, ABCC5, WNT2, CBLN2, ACTG2, TNS1, GAS7,
MMP14, INHA, TNS2, SGCE, CLEC14A, MMP19, HAS3, DHH, IGFBP7, TIMP2, PDGFRA, CHML, TNS3, CYP26B1, OSMR, EPHX2, IL1R2, STC1, COL15A1, FGF1, FGF18, CMTM3, COL12A1, BMP6, INHBA,
ADAMTS12, BST1, TENM4, ITGA11, GDF1, SERPINF1, EPHB2, IL15, CTSZ, TNFRSF13B, CHST12, LOXL2, CXCL16, FLRT2, CDH11, NDRG2, HSPA12A, CD302, NDRG1, CD109, UST, MT1, MAPRE2, MATN2, FNDC7,
CHST8, JAM3, MAP3K6, BMPR1B, ADAMTSL5, IL1R1, MYOCD, ITGA2, THBS1, AC154586.1, ABLIM3, FADS1, ABCG2, EPSTI1, PTGIS, TNFSF13B, CDH3, EMILIN1, CCN5, S100A4, CD38, BGN, FNDC4, TAGLN, CERCAM,
PALM2AKAP2, CYP24A1, ABCD2, GJB5, CCN2, NPNT, BMP8A, GJB2, TCFAP2B, COL1A1, CSPG4, NAIP2, CASP4, OAS2, CSPG5, WNT9B, COL4A1, WNT7A, CD55, LOXL1, IGFBP4, CCN4, COL7A1, VEGFD, PLOD3,
DMP1, CYP2D22, CKAP4, HSF4, ABCG1, P4HA2, TUBA8, MFAP5, MCAM, GJC1, C1RB, NRP1, PDGFRB, CGNL1

Study: PMID:18435859
